GO term: gene expression
Species: Pseudomonas aeruginosa PAO1
Database: Gene Ontology annotations
Description: The process in which a gene's sequence is converted into a mature gene product (protein or RNA). This includes the production of an RNA transcript and its processing, as well as translation and maturation for protein-coding genes.
Identifier: GO:0010467
Parent terms: is a macromolecule biosynthetic process
Child terms with annotated genes: DNA-templated transcription (354); RNA processing (105); protein maturation (59); protein biosynthetic process (111)
Aspect: biological process
Further genes annotated only to more specific terms: 625
Evidence codes: IEA electronic annotation; IMP mutant phenotype

Genes annotated directly (3):
- PA3129 (tRNA-dihydrouridine synthase C): involved in, IEA
- rhlR (transcriptional regulator RhlR): involved in, IMP PMID:9294432
- typA (regulatory protein TypA): involved in, IEA
